GO term: long-chain fatty acid binding
Species: Homo sapiens
Database: Gene Ontology annotations
Description: Binding to a long-chain fatty acid. A long-chain fatty acid has an aliphatic tail containing 13 to 22 carbons.
Identifier: GO:0036041
Synonyms: long chain fatty acid binding
Parent terms: is a fatty acid binding
Child terms with annotated genes: icosatetraenoic acid binding (8); 5-oxo-6E,8Z,11Z,14Z-icosatetraenoic acid binding (1); 5-hydroxy-6E,8Z,11Z,14Z-icosatetraenoic acid binding (1); 5(S)-hydroxyperoxy-6E,8Z,11Z,14Z-icosatetraenoic acid binding (1); oleic acid binding (2); linoleic acid binding (1)
Aspect: molecular function
Evidence codes: IBA biological aspect of ancestor; IDA direct assay; IEA electronic annotation; IMP mutant phenotype; ISS sequence or structural similarity

Genes annotated directly (6):
- FABP2 (fatty acid binding protein 2): enables, IDA PMID:7883976; IBA; IEA
- FABP3 (fatty acid binding protein 3): enables, IDA (has input hexadecanoate) PMID:3421901; IBA
- FABP4 (fatty acid binding protein 4): enables, ISS; IEA
- FABP9 (fatty acid binding protein 9): enables, IBA
- PRR7 (proline rich 7, synaptic): enables, IMP (occurs in T cell) PMID:21460222
- UCP1 (uncoupling protein 1): enables, IDA PMID:28781081; ISS; IEA

Further genes annotated to more specific terms (10):
ALOX5AP, GPR31, OXER1, PPARD, PPARG, S100A8, S100A9, SCP2, STX3, TMEM175
